Organism: Danio rerio
Source: FishEnrichr library GO Biological Process 2018
Set type: genes annotated to a Gene Ontology biological process

Genes (11):
- msh2 (mutS homolog 2 (E. coli))
- top2b (DNA topoisomerase II beta)
- msh6 (mutS homolog 6 (E. coli))
- xpa (xeroderma pigmentosum, complementation group A)
- fbxo5 (F-box protein 5)
- top2a (DNA topoisomerase II alpha)
- nup155 (nucleoporin 155)
- nuf2 (UF2 component of NDC80 kinetochore complex)
- rae1 (ribonucleic acid export 1)
- nup133 (nucleoporin 133)
- msh3 (mutS homolog 3 (E. coli))

Gene set: chromosome organization (GO:0051276)
